branchiomeric skeletal muscle development
Sus scrofa, Gene Ontology annotations

The process whose specific outcome is the progression of the branchiomeric skeletal muscle over time, from its formation to the mature structure. The branchiomeric muscle is derived from cranial mesoderm and controls facial expression, pharyngeal and laryngeal function, operating the jaw. The muscle begins its development with the differentiation of the muscle cells and ends with the mature muscle. Branchiomeric muscles of mammals correspond to the gill musculature of fish.

Identifier: GO:0014707
Parent terms: is a muscle organ development; is a skeletal muscle tissue development
Aspect: biological process
Evidence codes: IEA electronic annotation

Genes annotated directly (2):
- MSC (musculin): involved in, IEA
- TCF21 (transcription factor 21): involved in, IEA
